V$AHR 01
Homo sapiens, Enrichr library Genome Browser PWMs

Set type: genes with a predicted binding motif of a transcription factor near the promoter
Resource: http://hgdownload.cse.ucsc.edu/goldenPath/hg18/database/

Genes (67):
- ANGPTL2 (angiopoietin like 2)
- GRIK3 (glutamate ionotropic receptor kainate type subunit 3)
- PRX (periaxin)
- H3C4 (H3 clustered histone 4)
- CYP1A1 (cytochrome P450 family 1 subfamily A member 1)
- THAP2 (THAP domain containing 2)
- CAMK2N2 (calcium/calmodulin dependent protein kinase II inhibitor 2)
- MRTFA (myocardin related transcription factor A)
- POLG (DNA polymerase gamma, catalytic subunit)
- PDZD4 (PDZ domain containing 4)
- PAK6 (p21 (RAC1) activated kinase 6)
- EED (embryonic ectoderm development)
- DYNLL1 (dynein light chain LC8-type 1)
- EGR1 (early growth response 1)
- H2BC7 (H2B clustered histone 7)
- KPNB1 (karyopherin subunit beta 1)
- CNOT10 (CCR4-NOT transcription complex subunit 10)
- CYTH2 (cytohesin 2)
- NKAPD1 (NKAP domain containing 1)
- ZFX (zinc finger protein X-linked)
- LOC120379
- NTRK3 (neurotrophic receptor tyrosine kinase 3)
- SUPT16H (SPT16 homolog, facilitates chromatin remodeling subunit)
- PCBP2 (poly(rC) binding protein 2)
- KCNA6 (potassium voltage-gated channel subfamily A member 6)
- ZFC3H1 (zinc finger C3H1-type containing)
- TP53 (tumor protein p53)
- CHRM1 (cholinergic receptor muscarinic 1)
- MNT (MAX network transcriptional repressor)
- LOC153222
- MORF4L2 (mortality factor 4 like 2)
- TTBK2 (tau tubulin kinase 2)
- LMO4 (LIM domain only 4)
- RTN4 (reticulon 4)
- SLC22A8 (solute carrier family 22 member 8)
- TSSK4 (testis specific serine kinase 4)
- SENP3 (SUMO specific peptidase 3)
- ATF2 (activating transcription factor 2)
- FBXW11 (F-box and WD repeat domain containing 11)
- LOC115509
- ELAVL3 (ELAV like RNA binding protein 3)
- PLAGL2 (PLAG1 like zinc finger 2)
- VAMP3 (vesicle associated membrane protein 3)
- HMG20B (high mobility group 20B)
- RPL10A (ribosomal protein L10a)
- BCL11A (BCL11 transcription factor A)
- TRIM39 (tripartite motif containing 39)
- SPEG (striated muscle enriched protein kinase)
- GARS1 (glycyl-tRNA synthetase 1)
- PANK3 (pantothenate kinase 3)
- PICALM (phosphatidylinositol binding clathrin assembly protein)
- ZC3H7B (zinc finger CCCH-type containing 7B)
- NRF1 (nuclear respiratory factor 1)
- DPYSL2 (dihydropyrimidinase like 2)
- RUNX3 (RUNX family transcription factor 3)
- CCND1 (cyclin D1)
- POLD4 (DNA polymerase delta 4, accessory subunit)
- TGIF2 (TGFB induced factor homeobox 2)
- H1-0 (H1.0 linker histone)
- NR3C1 (nuclear receptor subfamily 3 group C member 1)
- NCAM1 (neural cell adhesion molecule 1)
- NEUROG2 (neurogenin 2)
- ITPR1 (inositol 1,4,5-trisphosphate receptor type 1)
- KNCN (kinocilin)
- H2AC7 (H2A clustered histone 7)
- DMD (dystrophin)
- NADK2 (NAD kinase 2, mitochondrial)
